Ku70:Ku80 complex
Candida albicans SC5314, Gene Ontology annotations

Heterodimeric protein complex composed of a 70 kDa and a 80 kDa subunit, binds DNA through a channel formed by the heterodimer. Functions in DNA double stranded break repair, chromosome maintenance, transcription regulation, V(D)J recombination, and activation of DNA-PK.

Identifier: GO:0043564
Synonyms: Ku70:Ku80 heterodimer
Parent terms: is a nuclear protein-containing complex
Aspect: cellular component
Evidence codes: IBA biological aspect of ancestor

Genes annotated directly (2):
- CAS1 (ATP-dependent DNA helicase): part of, IBA
- YKU80 (ATP-dependent DNA helicase): part of, IBA
